Structure: mesothoracic segment
Species: Drosophila melanogaster
Database: Alliance of Genome Resources curated wild-type expression
Description: The second (middle) segment of the thorax.
Identifier: FBbt:00000018
Parent terms: is a thoracic segment
Child terms with annotated genes: embryonic mesothoracic segment (18); larval mesothoracic segment (678); mesothoracic nerve (6); adult mesothoracic segment (296); mesothoracic neuromere (5); mesothoracic segment anterior compartment (1); mesothoracic segment posterior compartment (2); mesothoracic neuroblast NB3-5 (1)
Further genes annotated only to more specific terms: 870

Genes expressed here (8):
- bs (blistered): (embryonic stage 15, immunohistochemistry) PMID:7600954; (embryonic stage 17, RNA in situ) PMID:7600954; 6 more
- tsh (teashirt): (embryonic stage 16, in situ reporter) PMID:28305845; (embryonic stage 17, in situ reporter) PMID:28305845; 7 more
- nub (nubbin): (embryonic stage 12, RNA in situ) PMID:1685891; (embryonic stage 13, RNA in situ) PMID:1685891
- dsx (doublesex): (adult stage, in situ reporter) PMID:20454565
- Pi3K21B (Pi3K21B): (embryonic stage 16, northern) PMID:9370280
- kn (knot): (embryonic stage 11, immunohistochemistry) PMID:15314643; (embryonic stage 12, immunohistochemistry) PMID:15314643
- NaCP60E (Na channel protein 60E): (adult stage, immunohistochemistry) PMID:12488978
- al (aristaless): (embryonic stage 13, RNA in situ) PMID:8098308
